# MARK2

Organism: Homo sapiens
Source: Harmonizome dataset PhosphoSitePlus Substrates of Kinases
Set type: kinase
Association: substrate-kinase associations from low-throughput or high-throughput phosphoproteomics data
Measurement: association by data aggregation

MAP/microtubule affinity-regulating kinase 2. This gene encodes a member of the Par-1 family of serine/threonine protein kinases. The protein is an important regulator of cell polarity in epithelial and neuronal cells, and also controls the stability of microtubules through phosphorylation and inactivation of several microtubule-associating proteins. The protein localizes to cell membranes. Multiple transcript variants encoding different isoforms have been found for this gene. [provided by RefSeq, Jul 2009] (NCBI Entrez Gene Database, 2011)

Genes (16):
- ARHGEF2 (Rho/Rac guanine nucleotide exchange factor 2)
- BAIAP2 (BAR/IMD domain containing adaptor protein 2)
- CRTC2 (CREB regulated transcription coactivator 2)
- DLG4 (discs large MAGUK scaffold protein 4)
- HDAC4 (histone deacetylase 4)
- HDAC5 (histone deacetylase 5)
- HDAC7 (histone deacetylase 7)
- KCNK18 (potassium two pore domain channel subfamily K member 18)
- KIF13B (kinesin family member 13B)
- MAPT (microtubule associated protein tau)
- MARK2 (microtubule affinity regulating kinase 2)
- PARD3 (par-3 family cell polarity regulator)
- PINK1 (PTEN induced kinase 1)
- RAB11FIP2 (RAB11 family interacting protein 2)
- RNF41 (ring finger protein 41)
- UTRN (utrophin)

Link: http://www.ncbi.nlm.nih.gov/gene/2011
